Organism: Rattus norvegicus
Source: Gene Ontology annotations
Aspect: biological process
Evidence codes: IEA electronic annotation; ISO sequence orthology

Genes annotated directly (1):
- Mroh1 (maestro heat-like repeat family member 1): involved in, IEA; ISO

GO term: lysosome fission
The process by which lysosomes undergo budding and fission to maintain their steady-state number, shape, size, composition and function, and to accomplish regeneration.
Identifier: GO:0170064
Parent terms: is a organelle fission
